Gene list: actual
Species: Homo sapiens
Database: Harmonizome dataset GeneRIF Biological Term Annotations
Set type: biological term
Association: gene-biological term associations from literature-supported statements describing functions of genes
Measurement: association by literature curation

Genes (24):
- MECP2 (methyl-CpG binding protein 2)
- IGF2 (insulin like growth factor 2)
- PROCR (protein C receptor)
- HIF1AN (hypoxia inducible factor 1 subunit alpha inhibitor)
- TPH2 (tryptophan hydroxylase 2)
- NAAA (N-acylethanolamine acid amidase)
- ARSA (arylsulfatase A)
- IDH2 (isocitrate dehydrogenase (NADP(+)) 2)
- TGFB1 (transforming growth factor beta 1)
- MGMT (O-6-methylguanine-DNA methyltransferase)
- ESR1 (estrogen receptor 1)
- NT5E (5'-nucleotidase ecto)
- HCN2 (hyperpolarization activated cyclic nucleotide gated potassium and sodium channel 2)
- IL6 (interleukin 6)
- YWHAZ (tyrosine 3-monooxygenase/tryptophan 5-monooxygenase activation protein zeta)
- YWHAG (tyrosine 3-monooxygenase/tryptophan 5-monooxygenase activation protein gamma)
- IDH1 (isocitrate dehydrogenase (NADP(+)) 1)
- ABL1 (ABL proto-oncogene 1, non-receptor tyrosine kinase)
- ESR2 (estrogen receptor 2)
- OGT (O-linked N-acetylglucosamine (GlcNAc) transferase)
- CD74 (CD74 molecule)
- F2 (coagulation factor II, thrombin)
- BARD1 (BRCA1 associated RING domain 1)
- AR (androgen receptor)
